Organism: Homo sapiens
Source: ChEA3, Enrichr query co-occurrence library
Content: the 300 genes that most often appear with the factor in gene lists submitted for enrichment analysis

Co-occurring genes (296):
ONECUT2, SHOX2, EBF3, INSM1, EBF1, ISL1, ZIC2, GATA3, FZD9, LHX2, SOX11, LPAR1, ELAVL2, CACNA1A, FOS, AURKB, DACH1, EGR1, GBX2, PAX6, PTP4A3, ZIC1, NCOA3, PROX1, LEF1,
HOOK2, EN2, NR2F2, PITX2, POU3F2, POU4F2, BCL11A, CXCR4, INA, IRX3, MAFB, FOXC1, CDKN1A, DLEC1, MSX1, NPTX2, KIT, BHLHE40, IRX5, TFAP2A, ESRRG, LHX9, PXDN, SOX2, MEIS1,
NR4A2, DMRTA2, PCDH8, ATF3, NRN1, MEIS2, TFAP2B, LRIG1, BDNF, ID4, IRX2, DDR2, LHFPL3, NEUROD1, STMN2, EDNRB, CDH2, ZFHX3, SLC6A2, SOX9, DPYSL2, FOXA1, NR2F1, RUNX1T1, PAX7,
NCAM1, EGR2, OTX2, CYP26B1, PLPPR3, HOOK1, KLF4, ID3, CHD6, NHLH2, ASCL1, SIX1, EN1, LOXL2, MECOM, PBX1, CRMP1, CXXC1, CADM1, PDPK1, ONECUT1, VSIG2, EOMES, CELSR1, DLX5,
RTN1, SATB2, LGALS12, NPPC, NPTX1, IRX1, ZBTB16, TWIST1, PAX3, OTX1, CXCL10, CCND2, GNG4, PAX2, HOXA5, PCDH17, EBF2, COL2A1, TCF7L2, LMX1B, LHX1, PLXNC1, CDKN1C, OSER1, DUSP4,
NEFH, IGFBP5, NEFM, EMX2, POLR2D, EYA1, EFNA5, MRTFA, CNTNAP2, FOXD1, NFIA, PRDM1, DLX2, DPYSL3, VCAN, ADM, ID2, ZIC5, CCN2, UCHL1, FGF9, PRPH, EPHA4, BCL11B, LGALSL,
FANCA, POU3F3, MSX2, RUNX1, HMGA2, CEBPA, NTRK2, MYC, SATB1, CACNA1B, SHISA2, NEFL, SALL3, JAG1, JUN, MYB, IGFBP3, BMP2, POU3F1, RORA, SOCS2, FOXP2, FOXB1, CELF4, KIF5C,
SLIT2, MYCN, SMIM29, SLC7A11, PAX5, ELAVL3, GADD45G, CDH4, PDGFRA, GATA2, NRXN3, COCH, NELL2, DLX1, RHBDL3, SOX4, SFRP1, CAMK2B, FOXG1, ESR1, SP8, ADAMTS1, OLFM1, EYA2, CAMK2N1,
RET, TUBB3, SERPINB8, NEUROG2, SGK1, DLK1, NFIB, FGFR3, PTPRU, DUSP6, SPRY2, ZFHX4, BHLHE22, CDK6, ADCY1, EGLN3, ENPP2, KLF12, KIF1A, CBLN1, MKI67, MAPT, PRDM16, NRG1, BMP4,
RELN, KCNMA1, DCX, HEY1, AUTS2, CUX2, BARHL2, CDH11, MAF, LIN28B, TFAP2C, TSHZ3, SALL1, NPRL3, SYT13, BACH2, CHEK2, SLC17A6, ID1, TINAGL1, TENM4, ANK1, IRF8, DDIT4, AFF3,
TBX15, SOX5, GJA1, RBFOX1, NGFR, NR4A1, TMEM163, HOXD10, PRDM8, SH3GL2, CDKN2A, HDAC9, DUSP12, GFI1, HHAT, RGS16, PAPPA, CASZ1, NR4A3, GAP43, PRDM13, FOSB, EFNA2, GAD1, NRCAM,
TOX, PROM1, CADPS2, NELL1, ZIC4, GATD3, SNAP25, FGFR1, ARID5B, EPAS1, TGFB2, FOXD3, MN1, CCND1, ADCYAP1, KIF26B, LMO1, LGR5, EGR3, DLL1, DUSP5

Transcription factor: POU4F1 (POU class 4 homeobox 1)
